Organism: Homo sapiens
Source: Enrichr library BioPlex 2017
Set type: proteins that physically interact with the named protein or belong to its complex
Resource: http://bioplex.hms.harvard.edu/

Genes (14):
- ANXA1 (annexin A1)
- ATPAF1 (ATP synthase mitochondrial F1 complex assembly factor 1)
- EMILIN1 (elastin microfibril interfacer 1)
- HSPD1 (heat shock protein family D (Hsp60) member 1)
- LRP1 (LDL receptor related protein 1)
- MINDY3 (MINDY lysine 48 deubiquitinase 3)
- MRPL4 (mitochondrial ribosomal protein L4)
- NDUFAF7 (NADH:ubiquinone oxidoreductase complex assembly factor 7)
- NIT1 (nitrilase 1)
- PLAUR (plasminogen activator, urokinase receptor)
- RBM42 (RNA binding motif protein 42)
- YARS2 (tyrosyl-tRNA synthetase 2)
- YBEY (ybeY metalloendoribonuclease)
- ZNRD2 (zinc ribbon domain containing 2)

Gene set: RPUSD3
